PMC3184252__F6
Homo sapiens, Harmonizome dataset PFOCR Pathway Figure Associations 2023

Pathways of androgen biosynthesis (Pathway Figure Optical Character Recognition, )

Study: PMC3184252
Link: https://pfocr.wikipathways.org/figures/PMC3184252__F6.html
Set type: pathway

Genes (10):
HSD17B3 STS SRD5A1 CYP17A1 HSD17B2 HSD3B1 AKR1C3 AKR1C2 RDH5 HSD17B10
